GO term: structural constituent of ribosome
Species: Caenorhabditis elegans
Database: Gene Ontology annotations
Description: The action of a molecule that contributes to the structural integrity of the ribosome.
Identifier: GO:0003735
Parent terms: is a structural molecule activity
Aspect: molecular function
Evidence codes: IBA biological aspect of ancestor; IEA electronic annotation; ISS sequence or structural similarity

Genes annotated directly (15):
- mrpl-41 (Large ribosomal subunit protein mL41): enables, IEA; ISS; IBA
- mrpl-51 (Large ribosomal subunit protein mL51): enables, IEA; ISS; IBA; ISS PMID:11402041
- mrps-11 (Ribosomal protein S11): enables, IEA; IBA; ISS PMID:11402041
- mrps-12 (Small ribosomal subunit protein uS12m): enables, IEA; IBA; ISS PMID:11402041
- mrps-15 (Small ribosomal subunit protein uS15m): enables, ISS PMID:11402041
- mrps-16 (Small ribosomal subunit protein bS16m): enables, IEA; IBA; ISS PMID:11402041
- mrps-17 (Small ribosomal subunit protein uS17m): enables, IEA; ISS PMID:11402041
- mrps-18A (28S ribosomal protein S18a, mitochondrial): enables, IEA; IBA; ISS PMID:11402041
- mrps-18B (28S ribosomal protein S18-2, mitochondrial): enables, IEA; ISS PMID:11402041
- mrps-2 (Small ribosomal subunit protein uS2m): enables, IEA; IBA; ISS PMID:11402041
- mrps-21 (Mitochondrial Ribosomal Protein, Small): enables, IEA; ISS PMID:11402041
- mrps-24 (Small ribosomal subunit protein uS3m): enables, ISS
- mrps-6 (Small ribosomal subunit protein bS6m): enables, IEA; IBA; ISS PMID:11402041
- mrps-7 (Small ribosomal subunit protein uS7m): enables, ISS; IBA
- rps-20 (Small ribosomal subunit protein uS10): enables, IEA; IBA; ISS PMID:9851916

Genes annotated directly: enables, IBA (24):
- rps-25 (Small ribosomal subunit protein eS25)
- ZK973.1 (S1 motif domain-containing protein)
- F52C6.3 (Ubiquitin-like domain-containing protein)
- F52C6.2 (Ubiquitin-like domain-containing protein)
- C16C8.20 (Ubiquitin-like domain-containing protein)
- ubq-1 (Ubiquitin-related)
- dap-3 (Small ribosomal subunit protein mS29)
- T07A9.14 (Small ribosomal subunit protein eS24)
- mrpl-40 (Large ribosomal subunit protein mL40)
- C16C8.4 (Ubiquitin-like domain-containing protein)
- mrps-22 (Mitochondrial Ribosomal Protein, Small)
- mrps-28 (Mitochondrial Ribosomal Protein, Small)
- rpl-7 (Large ribosomal subunit protein uL30)
- C16C8.16 (Ubiquitin-like domain-containing protein)
- mrpl-54 (Large ribosomal subunit protein mL54)
- mrpl-10 (Large ribosomal subunit protein uL10m)
- F14D2.11 (Ubiquitin-like domain-containing protein)
- mrpl-48 (Small ribosomal subunit protein uS10 domain-containing protein)
- rplp-0 (Large ribosomal subunit protein uL10)
- mrpl-1 (39S ribosomal protein L1, mitochondrial)
- rps-10 (Plectin/eS10 N-terminal domain-containing protein)
- C16C8.14 (Ubiquitin-like domain-containing protein)
- metl-17 (Methyltransferase-like protein 17, mitochondrial)
- mrpl-21 (Large ribosomal subunit protein bL21m)

Genes annotated directly: enables, IEA; IBA (98):
mrpl-11 mrpl-12 mrpl-13 mrpl-15 mrpl-16 mrpl-17 mrpl-19 mrpl-2 mrpl-20 mrpl-22 mrpl-23 mrpl-24 mrpl-28 mrpl-30 mrpl-32 mrpl-34 mrpl-4 mrpl-46 mrpl-47 mrpl-49 mrpl-55 mrpl-9 mrps-14 mrps-18.C mrps-18C
mrps-25 mrps-34 mrps-35 mrps-5 mrps-9 rpl-10L rpl-11.1 rpl-11.2 rpl-12 rpl-13 rpl-13A rpl-14 rpl-15 rpl-17 rpl-18 rpl-18A rpl-19 rpl-21 rpl-22 rpl-23 rpl-23A.1 rpl-23A.2 rpl-24 rpl-26 rpl-27
rpl-27A rpl-29 rpl-3 rpl-30 rpl-31 rpl-34 rpl-35 rpl-35A rpl-36 rpl-36A rpl-37.1 rpl-37.2 rpl-38 rpl-39 rpl-4 rpl-5 rpl-6 rpl-8 rpl-9 rplp-1 rps-11 rps-12 rps-13 rps-14 rps-15
rps-15A rps-16 rps-17 rps-18 rps-19 rps-2 rps-21 rps-23 rps-24 rps-26 rps-27 rps-27A rps-28 rps-29 rps-3 rps-3A rps-4 rps-5 rps-7 rps-8 rps-9 rpsa-1 ubq-2

Genes annotated directly: enables, IEA (31):
- mrps-23 (Small ribosomal subunit protein mS23)
- rpl-37A (Large ribosomal subunit protein eL43)
- rpl-28 (Large ribosomal subunit protein eL28)
- mrpl-37 (Large ribosomal subunit protein mL37)
- mrpl-35 (Large ribosomal subunit protein bL35m)
- mrps-30 (Mitochondrial Ribosomal Protein, Small)
- Y95D11A.1 (Large ribosomal subunit protein mL52)
- Y54G11A.17 (L51_S25_CI-B8 domain-containing protein)
- mrpl-18 (Large ribosomal subunit protein uL18m)
- mrpl-36 (Ribosomal protein)
- rrn-4.15 (5S ribosomal RNA)
- rsl-24D1 (putative ribosome biogenesis protein RLP24)
- rrn-4.11 (5S ribosomal RNA)
- rrn-4.9 (5S ribosomal RNA)
- rrn-4.1 (5S ribosomal RNA)
- mrps-31 (Small ribosomal subunit protein mS31)
- fau-1 (Ubiquitin-like domain-containing protein)
- rpl-10a (Large ribosomal subunit protein uL1)
- rplp-2.2 (Large ribosomal subunit protein P2)
- rrn-4.7 (5S ribosomal RNA)
- rpl-41.1 (60S ribosomal protein L41)
- rrn-4.8 (5S ribosomal RNA)
- rplp-2.1 (Large ribosomal subunit protein P2)
- rrn-4.10 (5S ribosomal RNA)
- rrn-4.13 (5S ribosomal RNA)
- rrn-4.6 (5S ribosomal RNA)
- rrn-4.12 (5S ribosomal RNA)
- rps-6 (Small ribosomal subunit protein eS6)
- rpl-32 (60S ribosomal protein L32)
- rpl-41.2 (60S ribosomal protein L41)
- rrn-4.14 (5S ribosomal RNA)
